# positive regulation of endodermal cell differentiation

Organism: Homo sapiens
Source: Gene Ontology annotations
Aspect: biological process
Evidence codes: IMP mutant phenotype

Any process that activates or increases the frequency, rate or extent of endodermal cell differentiation.

Genes annotated directly (1):
- MACROH2A1 (macroH2A.1 histone): involved in, IMP PMID:23595991

Identifier: GO:1903226
Synonyms: positive regulation of endoderm cell differentiation; up regulation of endoderm cell differentiation; up regulation of endodermal cell differentiation; up-regulation of endoderm cell differentiation; up-regulation of endodermal cell differentiation; upregulation of endoderm cell differentiation
Parent terms: is a positive regulation of cell differentiation; is a regulation of endodermal cell differentiation
Regulates: positively regulates endodermal cell differentiation
